mitotic actomyosin contractile ring, intermediate layer
Saccharomyces cerevisiae S288C, Gene Ontology annotations

The region of the mitotic actomyosin ring in between the proximal layer and the actin filament layer. This region contains the accessory protein network, some actin filaments and connections between the proximal layer and the actin filament layer.

Identifier: GO:0120105
Synonyms: actomyosin contractile ring, intermediate layer
Parent terms: is a cellular anatomical structure; part of mitotic actomyosin contractile ring
Aspect: cellular component
Evidence codes: IBA biological aspect of ancestor

Genes annotated directly (2):
- SPA2 (Spa2p): is active in, IBA
- SPH1 (Sph1p): is active in, IBA
